# Relative macrocephaly

Organism: Homo sapiens
Source: Enrichr library DisGeNET
Set type: genes associated with a disease
Resource: https://www.disgenet.org

Genes (21):
- IHH (Indian hedgehog signaling molecule)
- BRAF (B-Raf proto-oncogene, serine/threonine kinase)
- APC2 (APC regulator of Wnt signaling pathway 2)
- CEP120 (centrosomal protein 120)
- SNX14 (sorting nexin 14)
- CDKN1C (cyclin dependent kinase inhibitor 1C)
- NRXN3 (neurexin 3)
- FBN1 (fibrillin 1)
- SERPINH1 (serpin family H member 1)
- POLE (DNA polymerase epsilon, catalytic subunit)
- THRA (thyroid hormone receptor alpha)
- ACAN (aggrecan)
- FH (fumarate hydratase)
- ITCH (itchy E3 ubiquitin protein ligase)
- CUL4B (cullin 4B)
- NF1 (neurofibromin 1)
- XYLT1 (xylosyltransferase 1)
- DHCR24 (24-dehydrocholesterol reductase)
- IGF2 (insulin like growth factor 2)
- RIT1 (Ras like without CAAX 1)
- PTDSS1 (phosphatidylserine synthase 1)
